Organism: Mus musculus
Source: MSigDB 2026.2.Mm, Mammalian Phenotype Ontology

Members (9):
- Arb2a (ARB2 cotranscriptional regulator A)
- B3glct (beta-3-glucosyltransferase)
- Chd7 (chromodomain helicase DNA binding protein 7)
- Fgfr1 (fibroblast growth factor receptor 1)
- Gata3 (GATA binding protein 3)
- Pax6 (paired box 6)
- Six1 (sine oculis-related homeobox 1)
- Sp8 (trans-acting transcription factor 8)
- Zic3 (zinc finger protein of the cerebellum 3)

Set: MP_ABNORMAL_FACE_DEVELOPMENT
any anomaly in the process in which the anatomical structures of the face are generated and organized
Exact source: MP:0030313
